# Platelet Aggregation (Plug Formation)

Organism: Homo sapiens
Source: Harmonizome dataset Reactome Pathways 2024
Set type: pathway
Association: protein-pathway associations from curated pathways
Measurement: association by literature curation

Genes (39):
- GP1BB (glycoprotein Ib platelet subunit beta)
- FGB (fibrinogen beta chain)
- PDPK1 (3-phosphoinositide dependent protein kinase 1)
- SRC (SRC proto-oncogene, non-receptor tyrosine kinase)
- ITGB3 (integrin subunit beta 3)
- VWF (von Willebrand factor)
- ADRA2C (adrenoceptor alpha 2C)
- APBB1IP (amyloid beta precursor protein binding family B member 1 interacting protein)
- RAP1A (RAP1A, member of RAS oncogene family)
- PTK2 (protein tyrosine kinase 2)
- SYK (spleen associated tyrosine kinase)
- RASGRP1 (RAS guanyl releasing protein 1)
- ADRA2B (adrenoceptor alpha 2B)
- RASGRP2 (RAS guanyl releasing protein 2)
- GP1BA (glycoprotein Ib platelet subunit alpha)
- TLN1 (talin 1)
- COL1A2 (collagen type I alpha 2 chain)
- SHC1 (SHC adaptor protein 1)
- AKT1 (AKT serine/threonine kinase 1)
- GP9 (glycoprotein IX platelet)
- RAP1B (RAP1B, member of RAS oncogene family)
- PTPN1 (protein tyrosine phosphatase non-receptor type 1)
- GP5 (glycoprotein V platelet)
- ITGA2B (integrin subunit alpha 2b)
- THPO (thrombopoietin)
- FN1 (fibronectin 1)
- COL1A1 (collagen type I alpha 1 chain)
- MPL (MPL proto-oncogene, thrombopoietin receptor)
- CRK (CRK proto-oncogene, adaptor protein)
- FGA (fibrinogen alpha chain)
- RAPGEF3 (Rap guanine nucleotide exchange factor 3)
- ADRA2A (adrenoceptor alpha 2A)
- F2 (coagulation factor II, thrombin)
- BCAR1 (BCAR1 scaffold protein, Cas family member)
- SOS1 (SOS Ras/Rac guanine nucleotide exchange factor 1)
- CSK (C-terminal Src kinase)
- FGG (fibrinogen gamma chain)
- RAPGEF4 (Rap guanine nucleotide exchange factor 4)
- GRB2 (growth factor receptor bound protein 2)

Link: https://reactome.org/PathwayBrowser/#/R-HSA-76009
